Organism: Mus musculus
Source: miEAA, miRTarBase mature

microRNAs (16):
- mmu-miR-466i-3p
- mmu-miR-103-3p
- mmu-miR-1907
- mmu-miR-1906
- mmu-miR-497a-5p
- mmu-miR-16-5p
- mmu-miR-202-5p
- mmu-miR-322-5p
- mmu-miR-362-3p
- mmu-miR-195a-5p
- mmu-miR-329-3p
- mmu-miR-299a-3p
- mmu-miR-136-5p
- mmu-miR-107-3p
- mmu-miR-15b-5p
- mmu-miR-15a-5p

microRNA set: Irgq
